microRNA set: hexose biosynthetic process (GO:0019319)
Species: Homo sapiens
Database: miEAA, GO Annotations indirect mature

microRNAs (24):
- hsa-miR-4640-3p
- hsa-miR-8485
- hsa-miR-5193
- hsa-miR-1226-5p
- hsa-miR-4502
- hsa-miR-30c-5p
- hsa-miR-30e-5p
- hsa-miR-603
- hsa-miR-183-3p
- hsa-miR-615-3p
- hsa-miR-106b-3p
- hsa-miR-329-3p
- hsa-miR-30d-5p
- hsa-miR-4721
- hsa-miR-660-3p
- hsa-miR-3616-3p
- hsa-miR-362-3p
- hsa-miR-30a-5p
- hsa-miR-3158-3p
- hsa-miR-3941
- hsa-miR-30b-5p
- hsa-miR-26b-5p
- hsa-miR-3158-5p
- hsa-miR-6798-3p
